ZNF513 (zinc finger protein 513)
Homo sapiens, ChEA3 tissue library, muscle

Content: genes co-expressed with the factor in samples of this tissue

Co-expressed genes (300):
OTUD5, TRAPPC14, NCDN, RUSF1, ATXN7L3, STK11IP, MLF2, DXO, COPE, NAT9, GNB2, PGAP6, SLC4A2, PTMS, NSMF, YKT6, TMEM198, SUPT5H, FBXL6, AKT1, RING1, ADCK5, NRSN2, NDOR1, AP2M1,
SLC39A7, SIRT6, U2AF2, ATF6B, ATP13A1, TRAF7, RIC8A, NECTIN2, SLC75A1, CNPY3, CYTH2, ITPA, RHBDD2, SH3GL1, RAB35, TARBP2, STRN4, SLC25A39, NAT14, DBN1, RHOT2, KCTD5, ARHGAP39, LRFN4, FKBP8,
SLC38A12, CENPT, TPD52L2, GNB1, ACP2, ZFYVE27, WIZ, PPP6R1, UBE2J2, NME4, B3GALT6, CLPTM1L, PRXL2B, CCDC137, ARFGAP1, CSK, SYDE1, CFL1, ZNF446, PNMA1, TRAPPC1, SPINDOC, VAV2, CPSF1, ERF,
MSTO1, MTCH1, KCTD17, GIPC1, BAX, B3GAT3, PCNX3, FAAP100, LMF2, SHKBP1, ATG4B, CHMP1A, RHBDD3, ARF3, TMED9, SNX17, UBE2Q1, EXOC7, GFUS, SLC35H1, KLHL17, GPR108, YIPF3, CD276, SLC35A2,
CCAR2, GMPPA, LEMD2, HMG20B, GNA12, FBXW9, SNAPC4, TEAD2, CEP170B, GORASP1, MED22, ZBTB9, TADA3, CHPF, RPUSD1, PHF23, DNAL4, PAXX, TUBG2, PITPNA, DVL3, CCDC102A, PRKCSH, SNAPC2, SMARCB1,
PIGQ, UNC119, SLC39A13, MARVELD1, TRPC4AP, PLD3, SLC66A1, PFN1, LZTR1, PIAS3, RAB5C, TMEM259, SDF4, HCN3, HACL2, BRSK1, STX10, ARHGAP23, ARHGDIA, ABHD12, SLC25A6, ARHGEF17, RALY, SLC52A2, UBE2Z,
FUBP3, TRIP6, TM6SF2, GAS2L1, ARPC4, C1orf159, BSG, PYCR1, CORO1B, CMTM3, DDA1, CANT1, PES1, PLXNB2, CDK20, TMEM214, SF3B4, PTDSS2, GMEB2, DPM2, MAGED1, RBM15B, GNAI2, ZNF580, PCGF2,
TTYH3, ARHGAP1, SLC38A10, RBM42, CAPNS1, TOR2A, MCRIP1, TRIM26, CDK9, CSNK1G2, ARF5, REEP4, ARMCX6, EFEMP2, SAE1, RAVER1, STK36, UBA1, MSTO2P, DCTN2, LRRC42, CDC42EP1, BMP1, IGSF8, AAMP,
SRC, RAB34, NSDHL, RHOC, GRINA, NRBP1, TGFB1I1, TSEN34, ZC3H7B, AP2A1, PLOD3, TRAF4, PHETA1, WDR46, KDELR1, KLF16, PLXNA1, NELFE, DDOST, GANAB, LYPLA2, ARFIP2, UBE2I, ZDHHC12, BOK,
DPP3, NRBP2, STX5, VASP, NACC1, NADK, SCAMP2, CNTROB, KIF7, ZMIZ2, CBX8, ATAT1, GPR137, SEPTIN9, WDR45B, PUF60, SLC35B2, MFSD12, ILK, GET3, VPS26B, SLC39A1, ARSA, PRELID1, LLGL1,
MEN1, KATNB1, POFUT2, CAPZB, TMEM222, ZNF837, ZBTB22, TRIM28, PI4K2A, HYAL2, DHCR7, MAN1B1, DOLK, GORASP2, HNRNPUL2-BSCL2, SEC24C, PPP4C, CTXN1, ZYX, SREBF2, SIGMAR1, ZDHHC8, SPATA2L, TFE3, CXXC1,
PCED1A, ARMC7, TBC1D10A, ZGLP1, DAP, CHID1, CHST14, USP5, GALE, ZNF384, PPP2R1A, LRRC41, NCLN, CDR2L, SENP3, FHIP2B, APH1A, MED15, FGD1, SHC1, JMJD8, CTC-281F24.5, TPRN, ZNF428, BBLN
